Transcription factor: SOX10 (SRY-box transcription factor 10)
Species: Homo sapiens
Database: TFLink, small- and large-scale evidence

Targets (256):
ABCD3, ACADSB, ACSS1, ADAM12, ADAMTSL3, ADD1, AKAP12, AKAP19, AKAP7, ALDH9A1, AMOTL2, ANK3, ANKRD28, ANO2, ANP32B, AP3M2, ARPC1A, ATM, ATOH8, ATP6V0A4, BBS5, BCL2L13, BIN3, C3orf49, C5orf15,
C5orf22, CAPN3, CCSER2, CD96, CDC42EP1, CDH19, CDIP1, CDK2, CDK2AP1, CEP97, CERK, CFAP61, CHI3L2, CLDN20, CLDN22, CLIP4, CNEP1R1, COL11A2, COL9A1, COMT, COPB2, CP, CSRP2, CTNNA1, CTTNBP2,
CYP27A1, DAB2, DCT, DGKI, DGLUCY, DHX29, DIO2, DLC1, DLEU1, DOCK7, DROSHA, DTHD1, DUSP16, ECHDC1, EDNRB, EEIG1, EGLN3, EIF3E, ERBB3, EXOSC4, FADS2, FARP2, FBXO7, FCRLA, FEN1,
FGD4, FOXO3, FOXP1, FUBP1, GAS2L3, GAS7, GEMIN8, GIPC1, GJB1, GJC2, GPR107, GRAP2, H3C1, HDAC4, HP1BP3, IFT80, IFT81, IGF1R, INPP4B, INTS13, ISG20, KANK1, KCNAB1, KDM3A, KIAA2013,
KIF23, KIF25, KIFC3, KRTAP19-1, LAMA4, LAMB3, LIMCH1, LNX1, LRP2BP, LRRFIP2, LSAMP, MAD1L1, MAPRE2, MARCKSL1, MARK2, MBNL1, MBP, MCC, MED15, MFSD11, MGAM2, MIA, MITF, MMACHC, MME,
MMP8, MPZ, MRTFA, MTMR12, MTUS1, MUTYH, MYL10, NDE1, NEDD9, NEK9, NELFCD, NES, NFIA, NLRC5, NRP2, NT5DC3, NTN4, NUDT6, NUP214, NWD1, OARD1, OC90, OPHN1, OR7A5, OR7C1,
OTUD3, PACSIN2, PBRM1, PDE4B, PDXP, PGK1, PHACTR4, PI15, PI16, PI4KB, PLAT, PLCH1, PLEKHA7, PLEKHB1, PLEKHH1, PLPPR1, PMP22, PPP2R2B, PRG2, PRKCH, PRRC2B, PSMA5, PTN, PXMP2, QPCT,
RAB7B, RDH11, RECQL5, RET, RFX4, RGS20, RHOBTB3, RHOJ, RNF144A, RNF145, RNF216, RPL41, RUBCNL, SASH1, SCML4, SDHC, SELENOT, SEPTIN8, SEPTIN9, SERPINE3, SH3KBP1, SIRAL2, SLAIN1, SLC12A8, SLC16A4,
SLC22A23, SLC38A2, SLC38A9, SLCO4A1, SMC4, SMC6, SMYD1, SOD3, SORL1, SOX10, SOX5, SOX6, SPATA20, SPATS2, SPEF2, SPTBN1, SSH2, ST3GAL4, ST3GAL6, STX6, TBL1XR1, TBXAS1, TGFBRAP1, TLR6, TMED10,
TMEM128, TMEM139, TMEM67, TMIGD3, TMPRSS5, TMPRSS7, TMX4, TNKS, TPM4, TRAF3IP2, TRAK1, TRAPPC12, TRIM51, TRPS1, TTLL4, UBE2Z, USP17L24, USP28, USP32, USP54, VMP1, WRN, ZC3H7A, ZFP30, ZFYVE19,
ZHX3, ZNF197, ZNF24, ZNF608, ZNF664, ZNF781
